catalysis
Homo sapiens, Harmonizome dataset Phosphosite Textmining Biological Term Annotations

Set type: biological term
Association: protein-biological term associations by occurrence of biological term in abstracts of publications describing phosphosite on protein
Measurement: association by text-mining

Genes (193):
VDR BUB1B TAL1 ESR1 ABL1 HSPB1 CENPA PIK3R1 BCKDHA STAT5B RPS6KA3 ETS1 DGKK MET MAPK9 WNK1 LCK PRKD1 TOP2A PRLR INCENP PRKCZ EIF4B SIK1 G6PC1
DAPK1 HCLS1 PKN1 CCND1 PRKG1 DSTN NOS1 EPHA4 UGT1A7 CSNK2A1 PRKCB EIF2AK2 LIFR CSNK2A2 APP PTEN CDC20 KDR CACNA1C CAMKK1 RPS6KB2 PAK3 PAM TYMS TEK
RPS6KB1 MAP3K1 MAPK6 EPHB2 RAF1 MEF2A PFKFB3 SULT2B1 PLD1 MAPK3 FER NEDD4L SCNN1B FGFR1 PAK2 CDK1 POLR2A GPAM NKX2-1 PDHA1 RET CDK5 PRKACA PTPRA DNPH1
UGT1A10 PDE6G USP8 MAP3K8 TP53RK PRKAA1 PIK3CB EPHB6 GSK3B H3C1 PIK3CG CAMK2A LNPEP IRS1 FES SRC MAPT NOS3 ATF1 FYN PRKCA JAK2 JAK1 PRKCE HCK
AKT1 EPHA3 RB1 MAPK14 ATP5F1B EZR CDC42 PDE5A PAK1 INSR STAR MTOR GRIN2B JUN CHAT PRKAB1 CBL H2AX MARCKS VIM BCR MAP4K1 RYR2 MAPK10 UNG
MAPK1 PDE4D MDM2 IKBKB CHEK1 RTN4 PLA2G4A MAPK8 LAT SYK PLCB3 GDF9 GRIA2 PTK2B PAH MAP2K1 NBN CAV1 SCNN1G MYL12B PLCG1 CREB1 CDKN1B MAOA MAP3K3
PGAM1 DUSP16 DUSP9 SIKE1 CFL1 PIN1 CALM1 CAMK4 STAT3 PDHA2 TP53 FRS2 EGFR BRCA1 IFNAR1 ACHE PRKCQ ATP1A1 BMP15 EIF2S1 IL6ST AURKA EIF6 EIF2B5 PKN2
GSK3A NFKBIA STAT5A TOP1 MAP3K5 AURKB CDKN1A SF3B1 RAPGEF1 NME1 TK1 PPP2CA PTK2 DCK PDPK1 CAMK1 YES1 SNRK
